Gene list: PMC7021759-41467 2020 14682 MOESM10 ESM.xlsx-downregulated genes-Table S7 Dowregulated Genes In SKNMM And U2OS Cells With MYCN Induction MYCN
Species: Homo sapiens
Database: Enrichr library Rummagene transcription factors
Study: PMC7021759
Set type: gene sets mined from supplementary tables of open-access papers
Resource: https://rummagene.com/

Genes (336):
FSTL1, ALAD, TAS2R31, BMPR2, DNASE1, COL11A1, SLITRK6, ARSA, PCDHB8, SETBP1, RNF215, NAIP, MAGED2, SPATA6, SNX21, CCN4, MEGF10, PAQR4, ZNF688, SOX5, RASD2, GAS6, NOVA1, TAS2R13, VASH1,
TIA1, DISP1, SLC44A5, TNS2, LTBP3, ZNF160, PKIA, OBSL1, TNFRSF19, KAT6B, HR, SPTLC3, SIPA1, OLFML3, ZNF608, NBEAL1, ITGBL1, RIPK1, ARHGAP28, VASN, KLHDC1, DDR1, ANKRD44, YPEL3, MAP3K7CL,
TAS2R46, DST, CLSTN3, FCGRT, AGPAT4, NDRG4, FAM229A, SLC6A16, TGFB1, ABCC3, ZDHHC12, PCDHB12, SVIL, PCDHB11, OLFML2A, SOS1, SYTL5, SH3BGRL3, CARD6, PCDHB13, CMTM6, GLB1L, EFEMP2, EIF4EBP2, VMP1,
RHOBTB2, GAB1, MAGEE1, ATP8B3, MRC2, FAXDC2, PLCH1, BAZ2B, PARP9, ZNF846, ROGDI, LGALS1, PCDHB9, DAG1, RTL8B, NAP1L3, ST3GAL2, DKK3, PCDHB10, EPHB6, RARG, TP53INP2, MTHFR, RTL8C, ZNF362,
WBP1, NUAK1, ACSF2, HAS2, TMEM44, RTKN, COL5A2, NES, CNN2, KAZALD1, ING4, HNMT, CALCOCO1, TAS2R33, PTN, FLRT3, COL5A1, PYROXD2, H6PD, MANSC1, ARHGEF17, CCNG2, TP53INP1, SPARC, CHST12,
TAS2R36, ADGRG1, CHST14, ZNF503, ACP2, MRTFB, TMEM200A, RTN2, PCDHB5, TRIM2, EFHC1, IL11RA, LCA5, CTNNBIP1, PXDN, SDK1, SIAE, DZIP3, NTM, TIAM2, ZNF189, IGFBP5, C1RL, BTD, GPR137C,
HOXC6, NAGK, CD99L2, SLC40A1, ABCD1, APH1B, SYCE1L, SOX4, SYNPO, CACNB3, ITGB5, MMP7, TEX9, C1QTNF6, PLPP3, ZBTB20, PRICKLE2, PRDM1, RCBTB2, SLC25A42, EHBP1L1, IGFBP6, CSGALNACT1, FN1, SMIM14,
TRO, CACFD1, NLGN2, NREP, EPM2AIP1, TAS2R45, SLC44A2, SEMA6C, GSN, KANK2, ASAP3, SMPDL3A, EPHA4, TAS2R20, PHLDB1, GRN, LAMB2, ITPRID2, MYL6, TAS2R19, TCN2, BICC1, RECK, SGCE, ITM2B,
STRA6, SDC2, WFDC3, EDIL3, YPEL1, TAS2R43, ARID5B, CA11, IL13RA1, UNC5C, GDF11, ECM1, TRIL, LYPD1, GNAI2, ITGB3, CYB5D2, DCBLD1, RTL8A, MAN1A1, B4GALNT1, BMP5, MAP3K12, ADD3, MAGED1,
ATL1, DDAH2, TAS2R50, PDE4B, SLC14A1, POLD4, SLCO3A1, SFXN5, IKZF2, RGS4, CEP112, PLEKHG2, MAP2K6, WWTR1, BNIP3L, ERMAP, TGM2, IGFBP7, LRP1, RNF150, COL6A1, PRMT2, ADGRL3, CNP, CEMIP2,
CADM1, IQSEC2, NTRK2, S100A10, TNFRSF11B, MYLK, DCHS1, AHNAK2, TRIOBP, FBXL7, ARHGEF40, ANGPTL2, PON2, ITGA7, TCAF1, SYNGR3, TTC28, BBOF1, PLXNB3, S1PR3, ZNF347, PINK1, MARCHF2, TLR4, ZNF665,
MTMR11, PDPN, DYRK1B, CNPY4, PCDH7, SERTAD4, MGAT5, PMEPA1, DBNL, SPATA25, CAVIN2, IDS, TPP1, KAT2B, PTPN21, ZCCHC24, SOSTDC1, NDN, COL8A1, FZD1, PDGFC, IGF2, LSAMP, SERPINE2, TMSB4X,
SOX9, CLU, PCDHB2, CLIP3, CD82, MFSD6, CDS2, NTNG2, FAM13B, MGP, ELFN2, AP5M1, CRISPLD1, RCAN3, CLSTN1, TENM4, GPX8, CFLAR, PDK4, MICALL2, FAM149B1, TRIB2, ZNF618, SEMA3A, APPBP2,
DENND2B, PRRT3, ACBD4, ALDH3A2, ZNF280D, TAS2R30, ITGB8, STAT2, LOXL1, HTRA1, SLC2A12
